# regulation of production of small RNA involved in gene silencing by RNA (GO:0070920)

Organism: Drosophila melanogaster
Source: FlyEnrichr library GO Biological Process GeneRIF Predicted zscore
Set type: genes predicted for the term from their co-expression with genes already linked to it

Genes (20):
ADD1 ana2 Apc2 cal1 chm CycE da gro H mbt mnb Mps1 mu2 nito Pcl Sas-6 Set8 stwl SuUR tgo
